# regulation of taurine biosynthetic process

Organism: Homo sapiens
Source: Gene Ontology annotations
Aspect: biological process
Evidence codes: IDA direct assay

Any process that modulates the rate, frequency or extent of taurine biosynthesis.

Genes annotated directly (1):
- LRRC58 (leucine rich repeat containing 58): involved in, IDA PMID:40963025

Identifier: GO:0062089
Parent terms: is a regulation of biosynthetic process; is a regulation of sulfur metabolic process
Regulates: regulates taurine biosynthetic process
